PRDX1
Homo sapiens, miEAA, NPInter mature

microRNAs (13):
- hsa-miR-100-5p
- hsa-miR-1225-3p
- hsa-miR-1264
- hsa-miR-221-3p
- hsa-miR-23b-3p
- hsa-miR-298
- hsa-miR-3148
- hsa-miR-3176
- hsa-miR-4273
- hsa-miR-581
- hsa-miR-615-3p
- hsa-miR-647
- hsa-miR-875-3p
